Organism: Mus musculus
Source: Mouse Genome Informatics, Mammalian Phenotype annotations of single-gene genotypes

Genes whose perturbation gives this phenotype (4):
- Abl2 (ABL proto-oncogene 2, non-receptor tyrosine kinase): Abl2<tm1Ajk>/Abl2<tm1Ajk> PMID:9883720
- Canx (calnexin): Canx<tm1Den>/Canx<tm1Den> PMID:12370287; Canx<tm1.1Den>/Canx<tm1.1Den> PMID:12370287
- Cdh23 (cadherin related 23 (otocadherin)): Cdh23<v-J>/Cdh23<v-J>
- Cplx2 (complexin 2): Cplx2<tm1Bros>/Cplx2<tm1Bros> PMID:12915444

Phenotype: novel environmental response-related retropulsion
when confronted with a novel stimulus, subjects exhibit involuntary backward walking
Identifier: MP:0005357
Parent terms: is a abnormal response to new environment; is a retropulsion
